# PAN3 human kinase ARCHS4 coexpression

Organism: Homo sapiens
Source: Enrichr library ARCHS4 Kinases Coexp
Set type: genes whose expression correlates most with the named gene across public RNA-seq samples
Resource: http://amp.pharm.mssm.edu/archs4

Genes (299):
ABHD18 AC013262.1 AC016712.1 AC110926.4 AC156455.2 ADNP AEBP2 AFG2A AL049794.1 ALG14 AMD1P4 ANKRD10 ANKRD40 ANP32E AP006285.1 AP006285.2 APOBEC3D APOOL ARF6 ARID2 ARL17B ASPA BAG4 BARD1 BCL10
BMPR1B BNIP2 BROX C18orf54 C1orf167 C1orf174 C1orf56 C2orf68 C2orf92 C6orf62 CA5A CA5B CABP4 CACUL1 CAPZA1 CARD8 CARMIL1 CASP2 CATIP CCDC144BP CCNC CD69 CEP41 CEP43 CHP1
CNEP1R1 CNOT7 CNOT9 CNR2 CPNE8 CRIPTO CRIPTO3 CSNK1A1 CSNK2A2 CSTF1 CTC-281F24.3 CTD-2521M24.4 DAAM1 DCAF13 DCLRE1C DCP2 DCUN1D1 DEPDC4 DNAJC16 DNAJC3 DNMT3A DR1 DZANK1 EIF2S3 EIF4E
EIF4EP2 ETNK1 EYA3 F2RL3 FAM124A FAM234B FAM76A FNIP1 GABPB2 GAN GPBP1 GPLD1 GPR22 GTF2IP7 H3-3B H4C15 HCAR1 HEPACAM HNRNPH1 HS3ST1 IAH1 ING3 INO80D INTS6 IRAG2
IZUMO2 KCNJ2 KRTAP12-3 LCLAT1 LHFPL5 LPIN3 LRRC74B LRRC75A LSM12 MAPK1IP1L MARCHF6 MARCKSL1P2 MARVELD2 MAS1 MDM4 MED12L MEIS1 MEMO1 MIDEAS MIER1 MIMS1 MITD1 MIX23 MIXL1 MKRN9P
MLLT3 MMS22L MOGAT3 MORF4L1 MRPL42 MT-CYB MTFMT MTND4P30 MTPAP MYO15A N4BP2L2 NAA15 NABP1 NANOG NDE1P2 NDUFAF6 NOCT NOG NPFFR1 NR6A1 NTNG1 NUDT19 NUGGC OLA1P3 OR7D2
OTUD6A P2RX5-TAX1BP3 PAFAH1B2 PAQR7 PBOV1 PCBD2 PCDHB1 PCDHGA10 PDCD6IPP2 PGBD4 PHACTR2 PHC3 PIP4K2A PLEKHA3 POLN PPP1CB PRR19 PRXL2C PTBP2 PTEN PTGR3 RAB33B RAD52 RAP2B RAP2C
RBBP4 RBM39 RGS13 RICTOR RIMKLBP2 RNF168 RNF2 RNF222 RO60 RP11-104D3.2 RP11-111F16.2 RP11-113I24.1 RP11-154D6.2 RP11-217O12.1 RP11-229P13.2 RP11-244E17.1 RP11-24B13.2 RP11-307A17.2 RP11-354K4.1 RP11-358L22.2 RP11-461G12.2 RP11-484L7.1 RP11-490K7.4 RP11-617J18.1 RP11-628J14.1
RP11-722G7.1 RP11-85G20.1 RP4-635E18.9 RPL31P52 RPL3P2 RPL7P33 RPL7P51 RPS4XP18 RRP15 RSKR SALL4 SAR1A SCIN SCYL3 SEC22B SENP5 SERINC5 SET SHE SHQ1 SKIL SLC25A45 SLC25A48 SLC30A2 SLC30A7
SLC39A10 SLX4IP SMAD2 SMU1 SNX29P2 SOCS2 SRSF3 SRSF6 STPG1 SUGT1 SUMO1 SUZ12P1 TBL1XR1 TBXA2R TESMIN THAP5 THRAP3 THUMPD1 TIAL1 TLK1 TMEM170A TMEM33 TMEM41B TMEM68 TMTC3
TNFSF13B TOR1AIP2 TRA2A TRIM13 TRIM59 TSPYL1 TTC39C TUT4 TYW5 UBA6 UBE2N UBE2W USHBP1 VRK3 VSIG10 WASF2 WTAP YWHAQP5 Z97634.3 ZBTB25 ZBTB44 ZBTB8A ZC3H4 ZCCHC7 ZDHHC2
ZFX ZNF101 ZNF121 ZNF141 ZNF22 ZNF286A ZNF333 ZNF43 ZNF486 ZNF527 ZNF662 ZNF665 ZNF674 ZNF684 ZNF688 ZNF714 ZNF716 ZNF814 ZNF835 ZNF891 ZNF90 ZNF969P ZNF99 ZNG1E
